Transcription factor: THRA (thyroid hormone receptor alpha)
Species: Homo sapiens
Database: TransmiR v3, ChIP-seq

Level 1: binding at a predicted promoter (140):
- hsa-mir-101-2
- hsa-mir-10396a
- hsa-mir-10396b
- hsa-mir-10398
- hsa-mir-103a-2
- hsa-mir-10401
- hsa-mir-1199
- hsa-mir-12114
- hsa-mir-12118
- hsa-mir-12119
- hsa-mir-12122
- hsa-mir-12128
- hsa-mir-12136
- hsa-mir-1234
- hsa-mir-1284
- hsa-mir-1289-1
- hsa-mir-1301
- hsa-mir-1302-10
- hsa-mir-1302-3
- hsa-mir-153-1
- hsa-mir-153-2
- hsa-mir-181a-2
- hsa-mir-181b-2
- hsa-mir-192
- hsa-mir-194-2
- hsa-mir-23b
- hsa-mir-24-1
- hsa-mir-2467
- hsa-mir-26a-2
- hsa-mir-27b
- hsa-mir-3122
- hsa-mir-3126
- hsa-mir-3132
- hsa-mir-3133
- hsa-mir-3134
- hsa-mir-3148
- hsa-mir-3150b
- hsa-mir-3157
- hsa-mir-3190
- hsa-mir-3198-1
- hsa-mir-3200
- hsa-mir-335
- hsa-mir-33b
- hsa-mir-340
- hsa-mir-3648-1
- hsa-mir-3648-2
- hsa-mir-3649
- hsa-mir-3680-2
- hsa-mir-371a
- hsa-mir-372
- hsa-mir-373
- hsa-mir-3925
- hsa-mir-3976
- hsa-mir-422a
- hsa-mir-4306
- hsa-mir-4309
- hsa-mir-4437
- hsa-mir-4440
- hsa-mir-4441
- hsa-mir-4442
- hsa-mir-4451
- hsa-mir-4473
- hsa-mir-4474
- hsa-mir-4503
- hsa-mir-4522
- hsa-mir-4633
- hsa-mir-4648
- hsa-mir-4658
- hsa-mir-4660
- hsa-mir-4672
- hsa-mir-4678
- hsa-mir-4696
- hsa-mir-4703
- hsa-mir-4726
- hsa-mir-4728
- hsa-mir-4734
- hsa-mir-4746
- hsa-mir-4793
- hsa-mir-4796
- hsa-mir-484
- hsa-mir-486-1
- hsa-mir-5093
- hsa-mir-5187
- hsa-mir-544b
- hsa-mir-548aw
- hsa-mir-548v
- hsa-mir-555
- hsa-mir-563
- hsa-mir-568
- hsa-mir-5684
- hsa-mir-5703
- hsa-mir-5704
- hsa-mir-5707
- hsa-mir-5787
- hsa-mir-595
- hsa-mir-603
- hsa-mir-606
- hsa-mir-608
- hsa-mir-6081
- hsa-mir-616
- hsa-mir-621
- hsa-mir-626
- hsa-mir-635
- hsa-mir-6506
- hsa-mir-6513
- hsa-mir-661
- hsa-mir-6724-1
- hsa-mir-6724-2
- hsa-mir-6724-3
- hsa-mir-6724-4
- hsa-mir-6730
- hsa-mir-6744
- hsa-mir-6748
- hsa-mir-6753
- hsa-mir-6762
- hsa-mir-6772
- hsa-mir-6775
- hsa-mir-6777
- hsa-mir-6784
- hsa-mir-6787
- hsa-mir-6791
- hsa-mir-6806
- hsa-mir-6813
- hsa-mir-6814
- hsa-mir-6825
- hsa-mir-6859-2
- hsa-mir-6859-4
- hsa-mir-6872
- hsa-mir-6880
- hsa-mir-6886
- hsa-mir-6889
- hsa-mir-7-3
- hsa-mir-7161
- hsa-mir-7976
- hsa-mir-7978
- hsa-mir-8075
- hsa-mir-8085
- hsa-mir-8089
- hsa-mir-885
- hsa-mir-9-3

Level 2: binding at a promoter supported by high-throughput data (82):
hsa-mir-1236 hsa-mir-1253 hsa-mir-1278 hsa-mir-1292 hsa-mir-1303 hsa-mir-186 hsa-mir-1908 hsa-mir-1914 hsa-mir-21 hsa-mir-2278 hsa-mir-2909 hsa-mir-3115 hsa-mir-3128 hsa-mir-3130-2 hsa-mir-3146 hsa-mir-3150a hsa-mir-3160-1 hsa-mir-3181 hsa-mir-3192 hsa-mir-33a hsa-mir-3662 hsa-mir-3680-1 hsa-mir-375 hsa-mir-4308 hsa-mir-4315-2
hsa-mir-4326 hsa-mir-4438 hsa-mir-4448 hsa-mir-4485 hsa-mir-4506 hsa-mir-4519 hsa-mir-4707 hsa-mir-4721 hsa-mir-4723 hsa-mir-4727 hsa-mir-4750 hsa-mir-4756 hsa-mir-4774 hsa-mir-4782 hsa-mir-4786 hsa-mir-499a hsa-mir-5001 hsa-mir-5009 hsa-mir-5091 hsa-mir-5094 hsa-mir-548o-2 hsa-mir-558 hsa-mir-562 hsa-mir-591 hsa-mir-6070
hsa-mir-6084 hsa-mir-612 hsa-mir-6125 hsa-mir-630 hsa-mir-636 hsa-mir-647 hsa-mir-6512 hsa-mir-6514 hsa-mir-6516 hsa-mir-6741 hsa-mir-6802 hsa-mir-6803 hsa-mir-6804 hsa-mir-6805 hsa-mir-6809 hsa-mir-6812 hsa-mir-6816 hsa-mir-6817 hsa-mir-6827 hsa-mir-6838 hsa-mir-6844 hsa-mir-6848 hsa-mir-6849 hsa-mir-6859-3 hsa-mir-6861
hsa-mir-6862-2 hsa-mir-6878 hsa-mir-7111 hsa-mir-762 hsa-mir-877 hsa-mir-922 hsa-mir-939
